ZNF788P (Homo sapiens): relations recorded in curated interaction databases

ZNF788P interacts with TFRC (IntAct/BioGRID) [PMID 30021884].